renal artery morphogenesis (GO:0061441)
Homo sapiens, miEAA, GO Annotations indirect mature

microRNAs (5):
hsa-miR-106b-5p, hsa-miR-17-5p, hsa-miR-21-5p, hsa-miR-26b-5p, hsa-miR-93-5p
